alpha-D-ribose 1-methylphosphonate 5-phosphate C-P-lyase activity
Escherichia coli K-12, Gene Ontology annotations

Catalysis of the reaction: alpha-D-ribose 1-methylphosphonate 5-phosphate = alpha-D-ribose 1,2-cyclic phosphate 5-phosphate + methane.

Identifier: GO:0098848
Parent terms: is a carbon phosphorus lyase activity
Aspect: molecular function
Evidence codes: IDA direct assay; IEA electronic annotation

Genes annotated directly (1):
- phnJ (carbon-phosphorus lyase core complex subunit PhnJ): enables, IDA PMID:22089136; IEA
